Organism: Macaca mulatta
Source: Gene Ontology annotations
Aspect: molecular function
Evidence codes: IEA electronic annotation

Genes annotated directly (1):
- MTTP: enables, IEA

GO term: triglyceride transfer activity
Directly binding to a triglyceride and delivering it either to an acceptor molecule or to a specific location.
Identifier: GO:0140344
Synonyms: triglyceride carrier activity
Parent terms: is a lipid transfer activity
